Structure: ray neuron
Species: Caenorhabditis elegans
Database: WormBase anatomy annotations
Description: neuron in the male ray.
Identifier: WBbt:0006971
Parent terms: is a sensory neuron; part of ray
Child terms with annotated genes: ray neuron type A (72); ray neuron type B (389)
Further genes annotated only to more specific terms: 392

Genes expressed here (14):
- pkd-2 (Polycystin-2): WBPaper00005642; WBPaper00031689
- ntr-1 (G-protein coupled receptors family 1 profile domain-containing protein;Nematocin receptor 1): WBPaper00041684
- egl-46 (Transcription factor egl-46): WBPaper00006247
- unc-7 (Innexin;Innexin unc-7): WBPaper00047129
- mapk-15 (Mitogen-activated protein kinase 15): WBPaper00051560
- nhr-153 (Nuclear hormone receptor family member nhr-153): partial, WBPaper00036257
- nhr-206 (Nuclear receptor): WBPaper00036257
- cil-7 (CILiary localization): WBPaper00046900
- ser-1 (G-protein coupled receptors family 1 profile domain-containing protein): WBPaper00025145
- pck-1 (Phosphoenolpyruvate carboxykinase): WBPaper00059520
- cysl-1 (Cysteine synthase 1): WBPaper00040881
- rig-6 (Contactin rig-6): WBPaper00041705
- rabs-5 (FYVE-type domain-containing protein): WBPaper00053872
- ttll-11 (Tubulin polyglutamylase ttll-11): WBPaper00053343
